Organism: Homo sapiens
Source: Harmonizome dataset GO Biological Process Annotations 2025
Set type: biological process
Association: gene-biological process associations from curated gene annotations
Measurement: association by literature curation

Genes (28):
ATM BIRC5 BUB1 BUB1B BUB3 CDC20 CENPF HASPIN KCNN4 KLHL22 KNTC1 MAD1L1 MAD2L1 MAD2L2 NDC80 NUF2 PLK1 PROC SPC24 SPC25 TEX14 TPR TRIP13 TTK ZNF207
ZW10 ZWILCH ZWINT

Gene list: spindle assembly checkpoint signaling
Link: http://amigo.geneontology.org/amigo/term/GO:0071173
